negative regulation of actin filament bundle assembly
Bos taurus, Gene Ontology annotations

Any process that stops, prevents, or reduces the frequency, rate or extent of the assembly of actin filament bundles.

Identifier: GO:0032232
Synonyms: down regulation of actin filament bundle formation; down-regulation of actin filament bundle formation; downregulation of actin filament bundle formation
Parent terms: is a regulation of actin filament bundle assembly; is a negative regulation of cytoskeleton organization; is a negative regulation of supramolecular fiber organization
Regulates: negatively regulates actin filament bundle assembly
Child terms with annotated genes: negative regulation of stress fiber assembly (11)
Aspect: biological process
Evidence codes: IEA electronic annotation

Genes annotated directly (1):
- RAB40B (RAB40B, member RAS oncogene family): involved in, IEA

Further genes annotated to more specific terms (11):
ARHGEF18 CGNL1 DLC1 F11R INPP5K MYOC PAK2 PHLDB2 RHPN2 WAS WASF2
